# 2 iron, 2 sulfur cluster binding

Organism: Sus scrofa
Source: Gene Ontology annotations
Aspect: molecular function
Evidence codes: IBA biological aspect of ancestor; IDA direct assay; IEA electronic annotation; ISS sequence or structural similarity

Binding to a 2 iron, 2 sulfur (2Fe-2S) cluster; this cluster consists of two iron atoms, with two inorganic sulfur atoms found between the irons and acting as bridging ligands.

Genes annotated directly (3):
- FXN (frataxin): enables, IBA; IEA
- SDHB (succinate dehydrogenase complex iron sulfur subunit B): enables, IDA PMID:15989954; IEA
- FDX1 (ferredoxin 1): enables, IEA; ISS

Genes annotated directly: enables, IEA (14):
AIFM3, AOX1, AOX2, AOX4, BOLA2B, CIAPIN1, CMAH, FDX2, GLRX3, NFU1, SLC25A39, UBE2D1, UQCRFS1, XDH

Genes annotated directly: enables, IEA; IBA (4):
A0A287BBW3 CISD2 RFESD CISD3

Genes annotated directly: enables, IBA (5):
- A0A287B4H3
- A0A8D0YZP3
- ISCA1 (iron-sulfur cluster assembly 1)
- ISCA2 (iron-sulfur cluster assembly 2)
- ISCU (iron-sulfur cluster assembly enzyme)

Identifier: GO:0051537
Synonyms: 2 Fe 2 S cluster binding; 2 iron, 2 sulphur cluster binding; 2Fe-2S cluster binding; diiron disulfide cluster binding; diiron disulphide cluster binding; iron-sulfur cluster 2Fe-2S binding
Parent terms: is a iron-sulfur cluster binding
